Organism: Homo sapiens
Source: Probes & Drugs

Targets (9):
- ALDH1A1 (aldehyde dehydrogenase 1 family member A1): biochemical pActivity 4.55
- KDM4E (lysine demethylase 4E): biochemical pActivity 4.85
- MAPT (microtubule associated protein tau): biochemical pActivity 4.72
- NFKB1 (nuclear factor kappa B subunit 1): biochemical pActivity 6.18
- NFKB2 (nuclear factor kappa B subunit 2): biochemical pActivity 6.18
- NPC1 (NPC intracellular cholesterol transporter 1): biochemical pActivity 6.0
- RAB9A (RAB9A, member RAS oncogene family): biochemical pActivity 6.2
- RELA (RELA proto-oncogene, NF-kB subunit): biochemical pActivity 6.18
- RORC (RAR related orphan receptor C): biochemical pActivity 4.9

Compound: PD229235
